Gene class: Elevated expression in Endometrial stromal cells (cell type)
Species: Homo sapiens
Database: Human Protein Atlas

Genes (266):
- ABCC8: (cell type enhanced, 50.7 nCPM)
- ADAM33: (cell type enhanced, 46.1 nCPM)
- ADAMTS1: (cell type enhanced, 235.4 nCPM)
- ADAMTS12: (cell type enhanced, 130.3 nCPM)
- ADAMTS15: (cell type enhanced, 37.0 nCPM)
- ADAMTS19: (cell type enhanced, 139.4 nCPM)
- ADAMTS2: (cell type enhanced, 99.3 nCPM)
- ADAMTS5: (cell type enhanced, 118.8 nCPM)
- ADAMTS7: (cell type enhanced, 12.0 nCPM)
- ADAMTS8 (ADAM metallopeptidase with thrombospondin type 1 motif 8): (cell type enhanced, 30.9 nCPM)
- ADAMTS9: (cell type enhanced, 775.2 nCPM)
- ADCY1: (cell type enhanced, 87.8 nCPM)
- ADCY3: (cell type enhanced, 107.0 nCPM)
- ADGRA2: (cell type enhanced, 63.5 nCPM)
- ADGRD1: (cell type enhanced, 135.6 nCPM)
- ADISSP: (cell type enhanced, 124.7 nCPM)
- ADRA2C: (cell type enhanced, 109.6 nCPM)
- AEBP1: (cell type enhanced, 85.5 nCPM)
- ALDH1A2 (aldehyde dehydrogenase 1 family member A2): (cell type enhanced, 494.1 nCPM)
- ALDH1A3: (cell type enhanced, 231.1 nCPM)
- ANKRD13B: (cell type enhanced, 1.1 nCPM)
- ANTXR1: (cell type enhanced, 326.0 nCPM)
- APCDD1: (cell type enhanced, 475.0 nCPM)
- ARHGAP20: (cell type enhanced, 211.5 nCPM)
- ARHGEF25: (cell type enhanced, 3.3 nCPM)
- ARSJ: (cell type enhanced, 85.3 nCPM)
- ASIP: (cell type enhanced, 36.6 nCPM)
- BRINP1: (cell type enhanced, 118.6 nCPM)
- BTBD3: (cell type enhanced, 240.4 nCPM)
- C1GALT1C1L: (cell type enhanced, 5.4 nCPM)
- C1R: (cell type enhanced, 13.5 nCPM)
- CALCRL: (cell type enhanced, 222.1 nCPM)
- CCDC195: (cell type enhanced, 1.1 nCPM)
- CD248: (cell type enhanced, 119.5 nCPM)
- CDH11: (cell type enhanced, 370.7 nCPM)
- CFI: (cell type enhanced, 15.7 nCPM)
- CHRD: (cell type enhanced, 30.9 nCPM)
- CHST3: (cell type enhanced, 50.1 nCPM)
- CHSY3: (cell type enhanced, 758.9 nCPM)
- CILP: (cell type enhanced, 45.1 nCPM)
- CLIC4: (cell type enhanced, 590.8 nCPM)
- CLMP: (cell type enhanced, 247.7 nCPM)
- CNTNAP1: (cell type enhanced, 24.7 nCPM)
- COL12A1: (cell type enhanced, 217.3 nCPM)
- COL14A1: (cell type enhanced, 125.4 nCPM)
- COL15A1: (cell type enhanced, 146.7 nCPM)
- COL1A1: (cell type enhanced, 1897.4 nCPM)
- COL1A2: (cell type enhanced, 740.5 nCPM)
- COL3A1 (collagen type III alpha 1 chain): (cell type enhanced, 2716.9 nCPM)
- COL4A1: (cell type enhanced, 480.8 nCPM)
- COL4A2: (cell type enhanced, 523.0 nCPM)
- COL5A1: (cell type enhanced, 229.0 nCPM)
- COL5A2: (cell type enhanced, 385.8 nCPM)
- COL6A1: (cell type enhanced, 531.5 nCPM)
- COL6A2: (group enriched, 498.8 nCPM)
- COL6A3: (cell type enhanced, 433.5 nCPM)
- COL7A1: (cell type enhanced, 46.8 nCPM)
- COPZ2: (cell type enhanced, 48.9 nCPM)
- CYP27C1: (cell type enhanced, 12.5 nCPM)
- DACT1: (cell type enhanced, 4.0 nCPM)
- DCHS1: (cell type enhanced, 19.3 nCPM)
- DCN: (cell type enhanced, 912.5 nCPM)
- DDR2: (cell type enhanced, 184.4 nCPM)
- DEFB124: (cell type enhanced, 10.6 nCPM)
- EBF4: (cell type enhanced, 52.7 nCPM)
- EDNRA: (cell type enhanced, 191.7 nCPM)
- EMILIN1: (cell type enhanced, 57.4 nCPM)
- EMILIN2: (cell type enhanced, 172.0 nCPM)
- EMILIN3 (elastin microfibril interfacer 3): (group enriched, 17.3 nCPM)
- EMX2: (cell type enhanced, 122.5 nCPM)
- ENPP1: (cell type enhanced, 126.0 nCPM)
- ENSG00000290149: (cell type enhanced, 21.0 nCPM)
- ERFL: (cell type enhanced, 2.7 nCPM)
- ESR1: (cell type enhanced, 737.2 nCPM)
- FAP: (group enriched, 155.2 nCPM)
- FBLN1: (cell type enhanced, 689.3 nCPM)
- FBLN2: (cell type enhanced, 91.9 nCPM)
- FGF10: (cell type enhanced, 109.5 nCPM)
- FGF2: (cell type enhanced, 87.4 nCPM)
- FJX1: (cell type enhanced, 23.4 nCPM)
- FKBP10: (cell type enhanced, 79.4 nCPM)
- FOXL2: (cell type enhanced, 31.6 nCPM)
- FOXL2NB (FOXL2 neighbor): (cell type enhanced, 8.5 nCPM)
- FOXO1 (forkhead box O1): (cell type enhanced, 609.2 nCPM)
- GALNT13: (cell type enhanced, 448.0 nCPM)
- GARNL3: (cell type enhanced, 235.5 nCPM)
- GASK1B: (cell type enhanced, 101.2 nCPM)
- GDF7: (cell type enhanced, 120.3 nCPM)
- GEM: (cell type enhanced, 180.3 nCPM)
- GFPT2: (cell type enhanced, 138.2 nCPM)
- GJA1: (cell type enhanced, 167.7 nCPM)
- GJC1: (cell type enhanced, 28.2 nCPM)
- GJD3 (gap junction protein delta 3): (cell type enhanced, 2.2 nCPM)
- GPBAR1: (cell type enhanced, 12.4 nCPM)
- GPR161: (cell type enhanced, 26.2 nCPM)
- GPR173: (cell type enhanced, 73.0 nCPM)
- GPX8: (cell type enhanced, 52.8 nCPM)
- GREB1: (cell type enhanced, 128.1 nCPM)
- GSG1L: (cell type enhanced, 30.0 nCPM)
- GXYLT2: (cell type enhanced, 115.4 nCPM)
- HAND2: (cell type enhanced, 270.0 nCPM)
- HIC1: (cell type enhanced, 33.9 nCPM)
- HOXA10: (cell type enhanced, 6.1 nCPM)
- HOXA11: (cell type enhanced, 97.2 nCPM)
- HOXA6: (cell type enhanced, 1.9 nCPM)
- HOXD10: (cell type enhanced, 50.9 nCPM)
- HOXD11: (cell type enhanced, 32.4 nCPM)
- HPSE2: (cell type enhanced, 759.1 nCPM)
- HSPB6: (cell type enhanced, 111.6 nCPM)
- HTR2A: (cell type enhanced, 11.7 nCPM)
- HTR2B: (cell type enhanced, 19.7 nCPM)
- ID4 (inhibitor of DNA binding 4): (cell type enhanced, 347.0 nCPM)
- IER5L: (cell type enhanced, 172.0 nCPM)
- IGF1: (cell type enhanced, 1192.7 nCPM)
- IGFBP2 (insulin like growth factor binding protein 2): (cell type enhanced, 1021.9 nCPM)
- IGFBP4 (insulin like growth factor binding protein 4): (cell type enhanced, 421.7 nCPM)
- IL15: (cell type enhanced, 381.4 nCPM)
- IL15RA: (cell type enhanced, 53.2 nCPM)
- INAFM1: (cell type enhanced, 66.8 nCPM)
- INPP4B: (cell type enhanced, 1103.0 nCPM)
- JAZF1: (cell type enhanced, 1267.1 nCPM)
- KANK2: (cell type enhanced, 140.6 nCPM)
- KCNAB3: (cell type enhanced, 12.5 nCPM)
- KCNS2: (cell type enhanced, 2.6 nCPM)
- KIF26B: (cell type enhanced, 217.7 nCPM)
- KLHL13: (cell type enhanced, 171.4 nCPM)
- LAMB1: (cell type enhanced, 393.7 nCPM)
- LDB2: (cell type enhanced, 319.6 nCPM)
- LEF1: (cell type enhanced, 73.6 nCPM)
- LEFTY2: (cell type enhanced, 1.7 nCPM)
- LGALS1: (cell type enhanced, 2107.5 nCPM)
- LINGO2: (cell type enhanced, 495.0 nCPM)
- LOX: (cell type enhanced, 34.2 nCPM)
- LOXL2: (cell type enhanced, 72.4 nCPM)
- LRRN4CL: (cell type enhanced, 7.9 nCPM)
- MASP1: (cell type enhanced, 43.6 nCPM)
- MEDAG: (cell type enhanced, 75.2 nCPM)
- MEIS1: (cell type enhanced, 713.0 nCPM)
- MEIS3: (cell type enhanced, 32.6 nCPM)
- MFAP2: (cell type enhanced, 2.3 nCPM)
- MINAR2: (cell type enhanced, 3.6 nCPM)
- MITF: (cell type enhanced, 444.6 nCPM)
- MME: (cell type enhanced, 456.0 nCPM)
- MMP2: (cell type enhanced, 180.8 nCPM)
- MOXD1: (cell type enhanced, 95.5 nCPM)
- MRC2: (cell type enhanced, 100.4 nCPM)
- MXRA8: (cell type enhanced, 112.7 nCPM)
- MYOCD (myocardin): (group enriched, 138.6 nCPM)
- NALF1: (cell type enhanced, 1952.4 nCPM)
- NES: (cell type enhanced, 25.9 nCPM)
- NID1: (cell type enhanced, 478.1 nCPM)
- NLGN4X: (cell type enhanced, 383.0 nCPM)
- NPW: (cell type enhanced, 140.4 nCPM)
- NR2F1: (cell type enhanced, 289.6 nCPM)
- NR2F2: (cell type enhanced, 470.5 nCPM)
- NRP1: (cell type enhanced, 339.2 nCPM)
- NUP153: (cell type enhanced, 396.6 nCPM)
- NXN (nucleoredoxin): (cell type enhanced, 324.1 nCPM)
- OGN: (cell type enhanced, 82.1 nCPM)
- OLFML2B: (cell type enhanced, 28.7 nCPM)
- OLFML3: (cell type enhanced, 102.2 nCPM)
- OR5AU1: (cell type enhanced, 1.2 nCPM)
- OSBPL5: (cell type enhanced, 97.3 nCPM)
- OSR2: (cell type enhanced, 205.9 nCPM)
- PAMR1: (cell type enhanced, 128.8 nCPM)
- PAPLN: (cell type enhanced, 71.4 nCPM)
- PAPPA: (cell type enhanced, 334.0 nCPM)
- PCDH18: (cell type enhanced, 65.1 nCPM)
- PCDHB2: (cell type enhanced, 5.6 nCPM)
- PDGFRA: (group enriched, 261.4 nCPM)
- PDGFRB: (cell type enhanced, 107.5 nCPM)
- PDZRN3: (cell type enhanced, 836.7 nCPM)
- PGR: (cell type enhanced, 318.7 nCPM)
- PKD1L2 (polycystin 1 like 2 (gene/pseudogene)): (cell type enhanced, 49.5 nCPM)
- PLAT: (cell type enhanced, 147.2 nCPM)
- PLCL1 (phospholipase C like 1 (inactive)): (cell type enhanced, 1975.1 nCPM)
- PLCXD3: (cell type enhanced, 266.1 nCPM)
- PLEKHH2: (cell type enhanced, 292.8 nCPM)
- PLPP3: (cell type enhanced, 325.2 nCPM)
- PLXND1: (cell type enhanced, 77.1 nCPM)
- POLR1F: (cell type enhanced, 191.2 nCPM)
- PRDM6: (cell type enhanced, 39.1 nCPM)
- PRICKLE1: (cell type enhanced, 297.2 nCPM)
- PRKCG: (cell type enhanced, 74.0 nCPM)
- PRR16: (cell type enhanced, 352.0 nCPM)
- PRRX1: (cell type enhanced, 241.2 nCPM)
- PRTG: (cell type enhanced, 86.6 nCPM)
- PTCH1: (cell type enhanced, 132.7 nCPM)
- PTK7: (cell type enhanced, 165.1 nCPM)
- PTN: (cell type enhanced, 575.4 nCPM)
- PWWP3B: (cell type enhanced, 68.2 nCPM)
- PXDN: (cell type enhanced, 159.5 nCPM)
- RAMP1: (cell type enhanced, 455.2 nCPM)
- RBP1: (cell type enhanced, 636.7 nCPM)
- RCN3 (reticulocalbin 3): (cell type enhanced, 46.0 nCPM)
- REM1: (cell type enhanced, 6.5 nCPM)
- REV3L: (cell type enhanced, 2273.2 nCPM)
- RFTN1: (cell type enhanced, 179.4 nCPM)
- RND3: (cell type enhanced, 546.4 nCPM)
- RNF228: (cell type enhanced, 3.0 nCPM)
- ROR2: (cell type enhanced, 291.7 nCPM)
- RORB: (cell type enhanced, 1493.9 nCPM)
- S1PR3: (cell type enhanced, 59.6 nCPM)
- SALL1 (spalt like transcription factor 1): (cell type enhanced, 25.6 nCPM)
- SAMD11: (cell type enhanced, 36.6 nCPM)
- SCARA5: (cell type enhanced, 38.4 nCPM)
- SCARF2: (cell type enhanced, 19.7 nCPM)
- SCGB1D2: (cell type enhanced, 541.5 nCPM)
- SCGB2A1: (cell type enhanced, 537.8 nCPM)
- SDK1: (cell type enhanced, 2278.2 nCPM)
- SEMA5A: (cell type enhanced, 738.8 nCPM)
- SERPINH1: (cell type enhanced, 208.6 nCPM)
- SFRP4: (cell type enhanced, 359.7 nCPM)
- SH3RF3: (cell type enhanced, 200.0 nCPM)
- SHISA6: (cell type enhanced, 224.8 nCPM)
- SHISAL1: (cell type enhanced, 6.6 nCPM)
- SLC24A3: (cell type enhanced, 841.5 nCPM)
- SLC2A8: (cell type enhanced, 77.7 nCPM)
- SLC5A3: (cell type enhanced, 4.8 nCPM)
- SLC60A2: (cell type enhanced, 863.3 nCPM)
- SLIT3: (cell type enhanced, 339.7 nCPM)
- SNAI2: (cell type enhanced, 100.9 nCPM)
- SNCAIP: (cell type enhanced, 232.3 nCPM)
- SOAT2: (cell type enhanced, 5.4 nCPM)
- SOX5: (cell type enhanced, 2054.4 nCPM)
- SP5: (cell type enhanced, 5.3 nCPM)
- SPARC: (cell type enhanced, 974.4 nCPM)
- SPON1: (cell type enhanced, 202.7 nCPM)
- SPON2: (cell type enhanced, 208.7 nCPM)
- SSC5D: (cell type enhanced, 24.5 nCPM)
- STON1-GTF2A1L: (cell type enhanced, 14.6 nCPM)
- SULF2: (cell type enhanced, 355.1 nCPM)
- SYNPO2: (cell type enhanced, 356.6 nCPM)
- TAFA5: (cell type enhanced, 142.7 nCPM)
- TCEAL7: (cell type enhanced, 35.5 nCPM)
- TGM2: (cell type enhanced, 343.4 nCPM)
- THBS2: (cell type enhanced, 115.2 nCPM)
- THPO: (cell type enhanced, 2.5 nCPM)
- THY1 (Thy-1 cell surface antigen): (cell type enhanced, 92.9 nCPM)
- TMEM132C: (cell type enhanced, 362.1 nCPM)
- TMEM158: (cell type enhanced, 47.3 nCPM)
- TMEM196 (transmembrane protein 196): (cell type enhanced, 254.6 nCPM)
- TMEM200A: (cell type enhanced, 42.2 nCPM)
- TMEM200B: (cell type enhanced, 6.7 nCPM)
- TMEM26: (cell type enhanced, 13.2 nCPM)
- TNC: (cell type enhanced, 255.5 nCPM)
- TRPC4: (cell type enhanced, 74.0 nCPM)
- TSHZ3: (cell type enhanced, 208.8 nCPM)
- TWIST1: (cell type enhanced, 86.0 nCPM)
- TWIST2: (cell type enhanced, 2.7 nCPM)
- URGCP-MRPS24: (cell type enhanced, 2.4 nCPM)
- VCAN: (cell type enhanced, 1175.7 nCPM)
- VWC2: (cell type enhanced, 83.5 nCPM)
- WDR86 (WD repeat domain 86): (cell type enhanced, 43.3 nCPM)
- WNT16: (cell type enhanced, 5.5 nCPM)
- WNT2: (group enriched, 33.5 nCPM)
- WNT4: (cell type enhanced, 63.5 nCPM)
- WNT5A: (cell type enhanced, 114.3 nCPM)
- WT1: (cell type enhanced, 173.9 nCPM)
- XAF1: (cell type enhanced, 75.5 nCPM)
- ZCCHC24: (cell type enhanced, 80.1 nCPM)
- ZEB1: (cell type enhanced, 1976.0 nCPM)
- ZFP92: (cell type enhanced, 4.7 nCPM)
- ZNF503: (cell type enhanced, 1.2 nCPM)
- ZNF516: (cell type enhanced, 398.0 nCPM)
- ZNF79: (cell type enhanced, 23.3 nCPM)
